Phenotype: venoocclusion
Species: Mus musculus
Database: Mouse Genome Informatics, Mammalian Phenotype annotations of single-gene genotypes
Description: blockage of blood flow through one or more veins
Identifier: MP:0006137
Parent terms: is a blood vessel congestion; is a abnormal vein morphology

Genes whose perturbation gives this phenotype (6):
- Serpinc1 (serine (or cysteine) peptidase inhibitor, clade C (antithrombin), member 1): Serpinc1<tm1Dwr>/Serpinc1<tm1Dwr> PMID:14592998; Serpinc1<tm1Dwr>/Serpinc1<+> PMID:14592998
- Epha3 (Eph receptor A3): Epha3<tm1Abn>/Epha3<tm1Abn> PMID:17046737
- Erg (ETS transcription factor): Erg<tm1.1Path>/Erg<tm1.1Path> PMID:25062690
- Aplnr (apelin receptor): Aplnr<tm1.1Path>/Aplnr<tm1.1Path> PMID:25062690
- Ccn3 (cellular communication network factor 3): Ccn3<tm1Cabo>/Ccn3<+> PMID:18289368; Ccn3<tm1Cabo>/Ccn3<tm1Cabo> PMID:18289368
- Plg (plasminogen): Plg<tm1Jld>/Plg<tm1Jld> PMID:7705657
